Organism: Xenopus laevis
Source: Alliance of Genome Resources disease annotations
Evidence codes: IEA electronic annotation

Associated genes (2):
- kctd1.S (potassium channel tetramerization domain containing 1 S homeolog): implicated via orthology, IEA based on KCTD1 (Hsa)
- kctd1.L (potassium channel tetramerization domain containing 1 L homeolog): implicated via orthology, IEA based on KCTD1 (Hsa)

Disease: dental radicular dysplasia
A mouth disease characterized by taurodontism, unseparated roots, long roots, tooth agenesis, torus palatinus, and torus mandibularis that has material basis in heterozygous mutation in the KCTD1 gene on chromosome 18q11.
Identifier: DOID:0070724
Synonyms: DNRD
Parent terms: is a autosomal dominant disease; is a mouth disease
